MHC class II receptor activity
Canis lupus familiaris, Gene Ontology annotations

Combining with an MHC class II protein complex and transmitting the signal from one side of the membrane to the other to initiate a change in cell activity.

Identifier: GO:0032395
Parent terms: is a transmembrane signaling receptor activity; is a immune receptor activity
Aspect: molecular function
Evidence codes: IEA electronic annotation

Genes annotated directly (3):
- CD247 (CD247 molecule): contributes to, IEA
- CD3D (CD3 delta subunit of T-cell receptor complex): contributes to, IEA
- CD3G (CD3 gamma subunit of T-cell receptor complex): contributes to, IEA
